Organism: Homo sapiens
Source: CellMarker 2.0
Tissue: Brain
Condition: normal

Marker genes (1):
- S100β: review (PMID 31283899)

Cell type: Protoplasmic astrocyte, Brain
Papers: The Emerging Nature of Astrocyte Diversity. Annual review of neuroscience 2019 (PMID 31283899)
